carboxyl- or carbamoyltransferase activity
Pseudomonas aeruginosa PAO1, Gene Ontology annotations

Catalysis of the transfer of a carboxyl- or carbamoyl group from one compound (donor) to another (acceptor).

Identifier: GO:0016743
Synonyms: carboxyl- and carbamoyltransferase activity
Parent terms: is a transferase activity, transferring one-carbon groups
Child terms with annotated genes: aspartate carbamoyltransferase activity (1); ornithine carbamoyltransferase activity (2)
Aspect: molecular function
Evidence codes: IEA electronic annotation

Genes annotated directly: enables, IEA (6):
accD accA pyrB argF arcB PA0775
